Organism: Mus musculus
Source: miEAA, GO Annotations indirect mature

microRNAs (8):
- mmu-miR-124-3p
- mmu-miR-150-5p
- mmu-miR-155-5p
- mmu-miR-203-3p
- mmu-miR-223-3p
- mmu-miR-31-5p
- mmu-miR-489-3p
- mmu-miR-5101

microRNA set: leukocyte activation involved in inflammatory response (GO:0002269)
